Organism: Bos taurus
Source: Gene Ontology annotations
Aspect: molecular function
Evidence codes: IEA electronic annotation; ISS sequence or structural similarity

Genes annotated directly (2):
- MAGI2 (membrane associated guanylate kinase, WW and PDZ domain containing 2): enables, IEA
- RAPGEF2 (Rap guanine nucleotide exchange factor 2): enables, ISS

GO term: beta-1 adrenergic receptor binding
Binding to a beta-1 adrenergic receptor.
Identifier: GO:0031697
Parent terms: is a adrenergic receptor binding
